Organism: Canis lupus familiaris
Source: Gene Ontology annotations
Aspect: cellular component
Further genes annotated only to more specific terms: 393
Evidence codes: IBA biological aspect of ancestor; IDA direct assay; IEA electronic annotation; ISS sequence or structural similarity

Genes annotated directly (12):
- AMBRA1 (autophagy and beclin 1 regulator 1): colocalizes with, IEA | located in, IEA
- AMT (aminomethyltransferase): is active in, IBA | located in, ISS; IEA
- CA5A (carbonic anhydrase 5A): is active in, IBA | located in, IEA | part of, IEA
- DLD (dihydrolipoamide dehydrogenase): is active in, IBA | located in, IEA; ISS
- HSPA9 (heat shock protein family A (Hsp70) member 9): is active in, IBA | located in, IEA; ISS
- LOC100855552 (creatine kinase B-type): is active in, ISS | located in, ISS; IEA
- PMAIP1 (phorbol-12-myristate-13-acetate-induced protein 1): is active in, IBA | located in, ISS; IEA
- RAB7A (RAB7A, member RAS oncogene family): located in, ISS
- SNAP23 (synaptosome associated protein 23): part of, IEA
- SUCLA2 (succinate-CoA ligase ADP-forming subunit beta): is active in, IBA | located in, IEA; ISS
- TP53 (tumor protein p53): located in, ISS
- TSPO (translocator protein): located in, IDA PMID:25470454; IEA

Genes annotated directly: is active in, IBA | located in, IEA (418):
HAP1, A0A8I3MTJ4, COXFA4L2, COA6, HEATR1, A0A8I3PM89, A0A8I3PV32, MRPS27, PARS2, TXNRD3, GSTK1, GFM1, ACACB, IARS2, TMLHE, MAOA, MPV17, IDH2, NIF3L1, MTFR1L, ARMCX1, SLC25A33, MRPL24, LOC100688040, A0A8I3P3N0,
LOC119868890, GPX1, A0A8I3Q4K5, TACO1, ADO, LOC477562, GK5, SECISBP2L, SHMT2, DHFR, LOC490131, SUOX, PDK2, ACADM, TRNT1, TSPOAP1, HEMK1, MAIP1, DNM1L, ACAA2, C2orf69, ME3, LOC612644, ABCB8, ALDH5A1,
ALDH6A1, PISD, A0A8I3NB96, NAXE, FPGS, MPV17L, ACADSB, SLC25A36, TST, MTG1, PDP2, DIABLO, KARS1, CMPK2, BBC3, MRPL18, DLST, IDH3A, CPT1B, TMEM223, MRM1, BOLA1, RNASEH1, MT-CO3, PTCD2,
QRSL1, NDUFAF1, UNG, DMGDH, GARS1, A0A8I3NJ75, ACP6, BRAF, GLUD1, FMC1, ND6, A0A8I3Q3N7, MRPL39, SLC25A2, SOD2, DELE1, CHCHD7, PRDX5, PDHX, MCCC1, RMDN2, MDH2, ATPSCKMT, LETMD1, HIGD1B,
ADHFE1, A0A8I3MUS1, MTFR1, OPA3, HSD17B10, A0A8I3S3J3, CKMT2, AUH, GTPBP10, MALSU1, MTG2, NDUFAF2, NDUFAF7, A0A8I3NQG0, RARS2, STOML2, A0A8I3RQM2, LOC608550, MTRES1, BCAT2, WDR81, LIAS, GLYAT, HAX1, GTPBP3,
LOC119866325, A0A8I3RW08, AGPAT5, LOC119877348, A0A8I3NEA6, EARS2, RIDA, SLC25A38, NFS1, A0A8I3QF72, PDE12, LOC100684842, ARGLU1, A0A8I3NNB4, PRICKLE3, SLC25A23, ACADS, PINK1, MTRF1L, DECR1, FLVCR1, ETFA, A0A8I3PI24, HSF4, ACACA,
NOCT, HTD2, CAT, CYB5R1, HSCB, TRMT10C, METAP1D, RSAD2, IDH1, SLC25A43, PDK4, TRAK1, ARMC10, MTCH2, OTC, DEPP1, LRPPRC, DBT, TRAFD1, MRPL45, A0A8I3PHB7, GLS, MRPL37, A0A8I3NF47, GLDC,
MGME1, HCCS, A0A8I3Q2Z9, AKAP10, TRAK2, SLC25A51, GCAT, PDF, MTFMT, A0A8I3NJR8, LARS2, CARS2, COQ4, ALAS2, LDHD, MTIF3, GK2, SLC25A19, A0A8I3PV04, HMGCS2, MTHFD2L, MICOS10, TXNRD2, A0A8I3PNA7, NDUFAF4,
IDH3G, SDHAF1, MTPAP, MGST1, ECI2, NLRP5, LOC100683076, MTHFD2, IDH3B, PTGES2, CMC1, LACTB, TUSC2, SARDH, COQ10B, A0A8I3SBH2, NMNAT3, TGM2, FECH, GPD2, A0A8I3MQV8, ATPAF1, DTYMK, CASP8AP2, GSR,
A0A8I3MN14, HINT2, NDUFAF6, COQ6, A0A8I3NFT6, A0A8I3QT53, BCO2, A0A8I3PJX4, MCUR1, ME2, PCCA, TMEM143, COX7B2, LETM2, A0A8I3RRG9, UQCC6, SLC25A15, CCDC90B, SLC27A3, SLC25A29, LOC102155220, DLAT, NDUFAB1, GATC, MRPL58,
PHB1, ATP5IF1, DARS2, AFG1L, A0A8I3P1Q5, MMUT, SLC25A1, TSFM, COQ3, ECHDC3, COX10, HIBADH, PPM1K, GADD45GIP1, MTFR2, HMGCL, MRPL35, A0A8I3NWB8, ETFRF1, D2HGDH, TMEM126A, FAHD1, LYRM4, A0A8I3N6Q9, SLC25A32,
GCSH, ISCA2, A0A8I3S5A9, HPDL, CSKMT, RAF1, AARS2, SLC25A42, SQOR, ADCK2, CLPB, A0A8I3MI19, NME6, HAGH, PTCD3, CYB5R3, MRPS33, COA8, SPHKAP, SDHA, A0A8I3MRG3, A0A8I3Q4Z2, ARMCX6, ECHDC2, ACSS1,
LIPT2, PCCB, MPST, A0A8I3Q455, XPNPEP3, FH, MTHFS, ACADL, A0A8I3MMT1, A0A8I3S8Y2, PC, MSTO1, NXNL1, ECHS1, ANTKMT, A0A5F4C1E3, DCK, DDAH2, ARMCX2, ACAD11, ACOD1, CDK5RAP1, MARS2, PPTC7, PRDX3,
TXNRD1, ACAT1, GOT2, A0A8I3N0Y4, ALAS1, GFER, NADK2, LOC481650, SUCLG2, ATAD3A, GUF1, CISD3, ETHE1, SARM1, SLC25A44, A0A8I3PR69, LOC119878191, LOC106557454, HIGD2A, HIGD1C, A0A8I3NWY7, TWNK, NDUFAF5, NDUFAF8, SDHAF2,
PDPR, ETFB, MTERF3, ISCA1, OGDH, PDK3, PDSS1, KYNU, MCCC2, CPT1A, DDX28, SECISBP2, LOC106558390, ALDH1L2, NIPSNAP1, GSTZ1, A0A8I3NLJ4, TOMM34, FAM162A, SLC25A53, AKAP1, GATD3, L2HGDH, OXCT1, ECI1,
AIFM1, A0A8I3PSZ3, GTPBP8, PNPT1, ABAT, MTHFD1L, GPX4, A0A8I3RTA5, HSDL1, MTIF2, G0S2, TIMMDC1, AURKAIP1, CHCHD1, MUL1, CYB5R2, OXSM, CA5B, GLS2, RMDN3, MECR, LOC119878918, A0A8I3MR17, SLC25A47, LOC478277,
BRI3BP, ARMCX3, ECSIT, MTRFR, PDK1, SLC25A41, ACSL5, LOC102156642, COQ10A, CHCHD2, LETM1, MCAT, SARS2, LOC100684432, SLC25A40, SDHAF4, SHMT1, NARS2

Genes annotated directly: located in, IEA; ISS (7):
- ATP5F1B (ATP synthase F1 subunit beta)
- PSEN1 (presenilin 1)
- SIRT5 (sirtuin 5)
- GLUL (glutamate-ammonia ligase)
- GJA1 (gap junction protein alpha 1)
- PRKACA (protein kinase cAMP-activated catalytic subunit alpha)
- CLU (clusterin)

Genes annotated directly: located in, IEA (656):
A0A8I3MHY8, A0A8I3MKF7, A0A8I3MKK5, A0A8I3MVR8, A0A8I3MW03, A0A8I3MWG4, A0A8I3MXI0, A0A8I3N334, A0A8I3N3U1, A0A8I3N464, A0A8I3N5V7, A0A8I3N6B7, A0A8I3N7T9, A0A8I3NCN2, A0A8I3NDK1, A0A8I3NG76, A0A8I3NNB8, A0A8I3NRQ5, A0A8I3NSN2, A0A8I3NVY6, A0A8I3NY98, A0A8I3NZE4, A0A8I3NZR2, A0A8I3P890, A0A8I3PF81,
A0A8I3PKI6, A0A8I3PL19, A0A8I3PQ24, A0A8I3PQT0, A0A8I3PR58, A0A8I3PVH6, A0A8I3PW20, A0A8I3PWE7, A0A8I3PY96, A0A8I3Q150, A0A8I3Q2X4, A0A8I3Q357, A0A8I3Q3V2, A0A8I3Q587, A0A8I3Q5C3, A0A8I3Q698, A0A8I3Q729, A0A8I3RX57, A0A8I3RYR0, A0A8I3RYV1, A0A8I3S0L7, A0A8I3S1K0, A0A8I3S643, A0A8I3SCQ1, AARS1,
AASS, ABCB10, ABCB6, ABCB7, ABHD10, ABHD11, ABHD4, ABHD5, ABHD6, ABHD8, ABL1, ACAD8, ACBD3, ACO2, ACOT13, ACOT9, ACSBG2, ACSF3, ACSL4, ACSM3, ACSM5, ADSS2, AFG2A, AFG3L2, AGK,
AGTPBP1, AIFM2, AK3, AK4, ALDH7A1, ALKBH1, ALKBH3, ALKBH7, ANXA6, APEX1, APEX2, APOOL, AQP8, ARAF, ARG2, ARL2BP, ARMC1, ARMC12, ASAH2, ASPNAT, ASS1, ATG4B, ATG4D, ATP23, ATP5F1A,
ATP5F1C, ATP5F1D, ATP5F1E, ATP5MJ, ATP5PF, ATPAF2, BAD, BAG5, BBOX1, BCAT1, BCKDK, BCL2, BCS1L, BID, BLOC1S2, BNIP3, BNIP3L, BOLA3, BPHL, C19orf12, C1orf43, CAMK2A, CAPN1, CAPN10, CASP2,
CAVIN1, CCDC51, CCM2, CCN6, CCR7, CFAP410, CHCHD10, CHCHD3, CHCHD4, CHCHD5, CIAPIN1, CIDEA, CISD1, CLIC4, CLPP, CLPX, CLYBL, CMC2, CMC4, CNP, COA4, COQ5, COQ8A, COX11, COX15,
COX16, COX20, COX6B2, CPOX, CPS1, CPT1C, CPT2, CRY1, CRY2, CRYAB, CRYM, CRYZL2, CTU1, CUTA, CYCS, CYP11A1, CYP11B1, CYP2D6, DAP3, DBI, DBIL5, DDAH1, DDIT4, DDX1, DDX21,
DEGS1, DHRS2, DHRS4, DHTKD1, DHX30, DHX32, DHX36, DISC1, DMAC2, DNA2, DNAJA1, DNAJA3, DNAJC11, DNAJC19, DNLZ, DYNLL1, EIF5B, ELAC2, ENDOG, ERAL1, ERBB4, ERN1, ESR2, ETFDH, ETNPPL,
EXD2, FAHD2A, FAM110B, FANCG, FARS2, FASTK, FASTKD1, FASTKD2, FASTKD3, FASTKD4, FASTKD5, FBXL3, FBXO7, FDX1, FDX2, FDXR, FEN1, FIS1, FKBP8, FN3K, FOXRED1, FSIP2L, FXN, GATB, GATM,
GCK, GCKR, GFM2, GGNBP1, GHITM, GIMAP8, GK, GLOD4, GLRX, GLRX2, GLRX5, GLYATL3, GPS2, GRAMD4, GRPEL1, GRSF1, GSTP1, HADH, HADHA, HADHB, HARS1, HARS2, HAT1, HCLS1, HDHD5,
HEBP2, HIBCH, HIF3A, HK1, HK2, HK3, HKDC1, HS1BP3, HSD17B8, HSDL2, HSP90AA1, HSPA5, HTRA2, HUWE1, IBA57, IDE, IFIH1, ILF3, IMMP1L, IRF3, ISCU, IVD, JTB, KANK2, KANSL3,
KAT8, KGD4, KIF5B, KLC3, KYAT1, KYAT3, LGALS12, LIG1, LMNB2, LOC100683335, LOC100684983, LOC100685665, LOC102152929, LOC102153461, LOC102157398, LOC106559685, LOC119867101, LOC119867218, LOC119868744, LOC119868770, LOC119870656, LOC119872230, LOC119872525, LOC119877695, LOC119879505,
LOC479821, LOC479822, LOC481043, LOC608150, LOC610304, LOC611528, LRRK2, LYRM1, LYRM2, LYRM7, LYRM9, MAP2K1, MAP2K2, MAPK1, MARCHF5, MBTPS1, MCEE, MCL1, MCU, MCUB, ME1, METTL13, MFN1, MFN2, MGARP,
MICU2, MIEF1, MIMS1, MIPEP, MIX23, MLYCD, MMAA, MMADHC, MMP3, MOBP, MPDU1, MPV17L2, MRM2, MRM3, MRPL1, MRPL10, MRPL11, MRPL12, MRPL13, MRPL14, MRPL15, MRPL16, MRPL19, MRPL2, MRPL22,
MRPL23, MRPL27, MRPL3, MRPL30, MRPL32, MRPL36, MRPL38, MRPL4, MRPL40, MRPL41, MRPL42, MRPL43, MRPL44, MRPL46, MRPL47, MRPL48, MRPL49, MRPL50, MRPL51, MRPL52, MRPL54, MRPL55, MRPL57, MRPL9, MRPS11,
MRPS12, MRPS15, MRPS17L, MRPS18A, MRPS18B, MRPS18C, MRPS2, MRPS21, MRPS22, MRPS23, MRPS24, MRPS25, MRPS26, MRPS28, MRPS30, MRPS31, MRPS34, MRPS35, MRPS5, MRPS7, MRPS9, MRRF, MRS2, MSRA, MSRB2,
MTCH1, MTERF1, MTERF2, MTFP1, MTLN, MTO1, MTRF1, MUTYH, NAGS, NAPG, NAXD, NDFIP2, NDUFA12, NDUFA13, NDUFA2, NDUFA6, NDUFA8, NDUFB1, NDUFB10, NDUFB3, NDUFB4, NDUFB5, NDUFB7, NDUFB8, NDUFB9,
NDUFC1, NDUFS1, NDUFS2, NDUFS3, NDUFS5, NDUFS6, NDUFV2, NENF, NFU1, NIPSNAP2, NIT2, NKTR, NLN, NLRP3, NNT, NOA1, NOD2, NOS1, NR3C1, NRDC, NRDE2, NSUN2, NSUN3, NT5C, NT5M,
NTHL1, NUBPL, NUDT19, NUDT6, NUDT8, OCIAD2, OGDHL, OGG1, ORAI2, OXA1L, OXLD1, OXNAD1, OXR1, PAK5, PARK7, PARL, PARP1, PCK2, PDHA1, PDP1, PDSS2, PDZD8, PERP, PFDN2, PGAM5,
PGS1, PHB2, PHYHIP, PHYKPL, PI4K2A, PIF1, PITRM1, PLA2G6, PLD5, PLD6, PLEKHO1, PLIN5, PLSCR3, PLXNA1, PMPCA, PMPCB, PNKD, POLDIP2, POLG, POLG2, POLRMT, PPIE, PPIF, PPIG, PPM1H,
PPM1J, PPM1M, PPP1R15A, PRDX6, PRELID1, PRKCE, PRKN, PRORP, PTCD1, PTGR3, PTRH2, PUS1, PUS10, PUSL1, PYCARD, PYCR1, PYCR2, PYURF, RAB11FIP5, RAB29, RAB32, RAD51, RAD51C, RALA, RALBP1,
RAP1GDS1, RDH13, REXO2, RFK, RIPK1, RMDN1, RMND1, RNF144B, ROMO1, RPP21, RPS6KB1, RPUSD3, RPUSD4, RRM1, RRM2B, RSAD1, RTN4IP1, S100A1, S1PR4, SACK1A, SAMD9L, SCCPDH, SCO1, SCO2, SCP2,
SDHD, SERAC1, SFXN1, SFXN2, SFXN3, SFXN4, SIAH3, SIRT3, SIRT4, SLC11A2, SLC25A10, SLC25A12, SLC25A14, SLC25A16, SLC25A24, SLC25A26, SLC25A27, SLC25A3, SLC25A30, SLC25A31, SLC25A39, SLC25A4, SLC25A45, SLC25A48, SLC25A5,
SLC25A6, SLC30A9, SLC35F6, SLC39A9, SLC44A2, SLIRP, SMDT1, SMPD5, SPG7, SPHK2, SPMIP6, SSBP1, STAR, STARD3, STARD7, STK11, STOM, STUB1, STX17, SUGCT, SUPV3L1, SURF1, SYNE2, TANGO2, TARDBP,
TARS1, TARS2, TARS3, TDRKH, TEFM, TERT, TFB1M, TFB2M, THEM5, THEM7, TIGAR, TIMM10, TIMM29, TIMM44, TIMM9, TMEM11, TMEM126B, TMEM135, TMEM186, TNRC18, TOMM20, TOMM40, TOMM6, TOMM70, TRAP1,
TRIM27, TRIT1, TRMU, TRUB2, TTC5, TYMS, UBA1, UBB, UCP1, UCP2, UCP3, UQCC1, UQCC3, UQCR11, UQCRC1, UQCRC2, UQCRH, UQCRQ, URI1, USP30, VARS2, VASN, VWA8, WARS2, WASF1,
WDR26, WWOX, XRCC3, YARS2, YJEFN3, ZFYVE1

Genes annotated directly: is active in, IEA (14):
ADCY10, CASP9, EIF2S1, FOXK2, LIG3, MICU1, MICU3, NEURL4, SELENON, TAX1BP1, TIMM50, TRAF3IP3, TRMT1, VPS54

Genes annotated directly: is active in, IBA; IEA | located in, IEA (16):
TAMM41, NDUFA9, OSGEPL1, PRODH2, PTPMT1, CARD19, LIPT1, YRDC, TK2, DGUOK, NUDT9, AGXT2, HOGA1, ALDH18A1, BCL2L13, SUCLG1

Genes annotated directly: is active in, IBA (72):
- METTL9 (methyltransferase 9, His-X-His N1(pi)-histidine)
- ATP5MG (ATP synthase membrane subunit g)
- A0A8I3S5T9
- PPA2 (inorganic pyrophosphatase 2)
- LOC119866701 (ATP synthase subunit g, mitochondrial-like)
- A0A8I3MKT0
- LOC102151128 (nucleoside diphosphate kinase, mitochondrial-like)
- LDHC (lactate dehydrogenase C)
- A0A8I3NDE5
- ALDH1L1 (aldehyde dehydrogenase 1 family member L1)
- NGRN (neugrin, neurite outgrowth associated)
- ATP5PO (ATP synthase peripheral stalk subunit OSCP)
- A0A8I3P9C2
- NDUFS4 (NADH:ubiquinone oxidoreductase subunit S4)
- A0A8I3PXG0
- CYP1A2 (cytochrome P450 family 1 subfamily A member 2)
- LOC102155863 (nucleoside diphosphate kinase A-like)
- TRIAP1 (TP53 regulated inhibitor of apoptosis 1)
- LOC483943 (nucleoside diphosphate kinase A-like)
- A0A8I3P4W9
- A0A8I3PM93
- LDHAL6B (lactate dehydrogenase A like 6B)
- A0A8I3NG07
- LOC490690 (L-lactate dehydrogenase A chain-like)
- LOC102154486 (ATP synthase subunit g, mitochondrial-like)
- A0A8I3P6P5
- A0A8I3PX73
- OAT (ornithine aminotransferase)
- SOD1 (superoxide dismutase 1)
- NME4 (NME/NM23 nucleoside diphosphate kinase 4)
- A0A8I3MJC5
- LOC100683222 (ATP synthase subunit e, mitochondrial-like)
- SMIM26 (small integral membrane protein 26)
- LOC102156116 (nucleoside diphosphate kinase A-like)
- LOC609911 (L-lactate dehydrogenase B chain-like)
- C28H10orf88B (chromosome 28 C10orf88B homolog)
- A0A8I3PSY6
- BCL2L11 (BCL2 like 11)
- ATP5ME (ATP synthase membrane subunit e)
- LOC100688724 (cytochrome c oxidase subunit NDUFA4-like)
- LOC119868948 (ornithine aminotransferase, mitochondrial)
- C28H10orf88 (chromosome 28 C10orf88 homolog)
- NME1 (non-metastatic cells 1, protein (NM23A) expressed in)
- LDHB (lactate dehydrogenase B)
- A0A8I3NLM8
- LOC100682956 (cytochrome c oxidase subunit NDUFA4-like)
- A0A8I3PX09
- COXFA4L3 (cytochrome c oxidase associated subunit FA4L3)
- PCK1 (phosphoenolpyruvate carboxykinase 1)
- RAB38 (RAB38, member RAS oncogene family)
- NLRX1 (NLR family member X1)
- A0A8I3NJN4
- A0A8I3PRV7
- LOC100684709 (L-lactate dehydrogenase A chain-like)
- LOC102153059 (cytochrome c oxidase subunit 7C, mitochondrial-like)
- A0A8I3NY31
- A0A8I3NMT8
- LOC481394 (inorganic pyrophosphatase 2, mitochondrial-like)
- CYP27B1 (cytochrome P450 family 27 subfamily B member 1)
- A0A8I3N502
- LOC102155410 (cytochrome c oxidase subunit 7C, mitochondrial)
- CYP1A1 (cytochrome P450 family 1 subfamily A member 1)
- A0A8I3PQX3
- LOC100855425 (ATP synthase subunit g, mitochondrial-like)
- AADAT (aminoadipate aminotransferase)
- HTATIP2 (HIV-1 Tat interactive protein 2)
- A0A8I3RTH1
- A0A8I3S1C9
- NME2 (non-metastatic cells 2, protein (NM23B) expressed in)
- A0A8I3PFD6
- LOC102151754 (cytochrome c oxidase subunit 7C, mitochondrial-like)
- A0A8I3Q8U0

Genes annotated directly: is active in, IEA | located in, IEA (12):
- ALDH4A1 (aldehyde dehydrogenase 4 family member A1)
- COQ9 (coenzyme Q9)
- COX17 (cytochrome c oxidase copper chaperone COX17)
- COX7A2L (cytochrome c oxidase subunit 7A2 like)
- FEM1A (fem-1 homolog A)
- KANSL2 (KAT8 regulatory NSL complex subunit 2)
- LONP1 (lon peptidase 1, mitochondrial)
- MAVS (mitochondrial antiviral signaling protein)
- MIMS2 (mitochondrial inner membrane scaffold 2)
- SPATA18 (spermatogenesis associated 18)
- TFAM (transcription factor A, mitochondrial)
- VPS13A (vacuolar protein sorting 13 homolog A)

Genes annotated directly: colocalizes with, IEA (6):
- CEND1 (cell cycle exit and neuronal differentiation 1)
- DGAT2 (diacylglycerol O-acyltransferase 2)
- FOXO3 (forkhead box O3)
- NBR1 (NBR1 autophagy cargo receptor)
- SMURF1 (SMAD specific E3 ubiquitin protein ligase 1)
- VPS35 (VPS35 retromer complex component)

Genes annotated directly: located in, ISS; IEA (6):
MYOC, NR4A1, MAOB, PRKCD, PPP1CC, TUFM

GO term: mitochondrion
A semiautonomous, self replicating organelle that occurs in varying numbers, shapes, and sizes in the cytoplasm of virtually all eukaryotic cells. It is notably the site of tissue respiration.
Identifier: GO:0005739
Synonyms: mitochondria
Parent terms: is a intracellular membrane-bounded organelle; part of cytoplasm
Child terms with annotated genes: mitochondrial envelope (786); mitochondrial matrix (342); mitochondrial protein-containing complex (169)
